Transcription factor: ZNF234 (zinc finger protein 234)
Species: Homo sapiens
Database: ChEA3 tissue library, osteoblast
Content: genes co-expressed with the factor in samples of this tissue

Co-expressed genes (300):
UBN2, ANKIB1, GATAD1, ITSN2, GLS, MPDZ, UBR2, GOLM2, DOP1A, ZNF549, ZNF224, KIDINS220, ZKSCAN1, LRRC37A16P, FEM1B, ZC3H11A, MON2, VPS13B, ZNF566, TEP1, RAB11FIP1P1, HMBOX1, DCAF17, PFN1P2, BCLAF3,
ZNF225, ZNF623, VWA8, N4BP2L2, ZNF570, BRAF, TRAPPC11, BRD10, ZNF780B, AGO4, GPBP1L1, ZNF529, UBE2Q2P1, CLDN18, ZNF329, ZNF737, ZNF708, SEL1L, MIA3, ZNF615, LONP2, SKIC3, ZKSCAN8, ZNF638, ATOSA,
VPS8, CIPC, USP34, CDK13, SNX13, ZNF761, FAM13B, GON4L, CMTR2, TTC14, ZNF417, VPS50, TMCC1, WDR11, PEAK1, ZMYM6, ZNF333, ZNF81, SMG1, INPP4A, ZNF181, NF1, TBC1D12, CLIP4, GPR135,
HECTD4, TRIM13, ZNF75D, ZRANB1, CPLANE1, GOLGB1, ZNF773, KRIT1, SETX, DNAJC10, RALGAPB, HECTD1, RALGAPA1, UBE4A, FRS2, SH3YL1, ZNF621, TTBK2, HYCC2, NBPF12, RANBP2, RNF180, ZNF846, SPG11, DMXL1,
UVSSA, LRRC37A3, ZNF91, SERAC1, TBCEL, JMY, DNAH1, WDFY3, ZNF514, B3GALNT2, VPS13A, ZNF671, TMEM106B, EFR3A, HELZ, ATF2, SCAF11, ATAD2B, BLTP1, ZNF84, BPTF, PIKFYVE, ZNF800, ERV3-1, XPR1,
SMG1P7, SENP6, SHPRH, WDR7, KMT2C, PHKB, AF011889.5, ARHGEF12, LMF1, SLC30A4, ZNF606, DAAM1, VPS13D, RRAGB, JHY, LCA5, COG3, TBCK, NFAT5, ALS2, PLGLB1, ZNF841, STX7, ATM, ZNF605,
ZNF491, ZBTB40, EEA1, SLC9A7P1, ATP11B, SYDE2, RCOR3, TAF1, AKAP9, INO80D, C1orf198, CLCC1, TP53BP1, PLEKHM3, EXOC6B, MARCKSL1P1, PLEKHA8, ZNF419, ZNF776, FNDC3B, AP4E1, BMPR1A, ZNF836, TTC3, CAPN7,
OSBPL2, MED13, ZNF18, TNKS2, KCTD18, TRPM7, CDC42BPA, RP11-274B21.1, ZNF587, FKBP9, MACF1, ZNF528, CHD9, KLHL36, MED23, ZNF44, CCSER2, PCNX2, FCHSD2, ATG2B, LHX4, PTPRM, ZYG11B, VPS41, RP11-632K20.7,
INVS, LMO7, RNF217, ACAP2, TASOR, NUFIP2, OSBPL8, SCART1, CDH11, EPS15, ZNF436, PIK3C2A, TRAPPC8, SNX18, TRIM4, PLG, SEC31A, CSPP1, RHOBTB1, RUFY3, ASH1L, ZNF594, RNPC3, CCDC186, PRSS23,
SPIN3, BBX, USP45, ZNF248, ZNF439, ZNF189, PPP1R12B, ZBTB37, TRAM1, USP9X, DNAJC13, GK5, HEATR5B, NCOA2, PARGP1, ZMYM5, TSC1, MAP1A, POLI, RAB3GAP2, TBC1D19, VGLL3, RNF146, ARHGAP12, DNAJB14,
ZNF12, EFCAB13, SNX19, MAN1A2, ZBTB11, CARF, MFN1, ZNF154, NNT, TMEM184C, LIMA1, APPBP2, ALPK2, ECPAS, PTPRK, HYDIN2, ITGAV, FGF14, PRDM15, GSK3B, SS18, PHF20L1, AASS, MBD5, SH3GL1P1,
ZNF418, USP38, GXYLT2, RMDN2, FBXL4, SGMS1, PTPN4, NPIPB4, PHC3, PSEN1, RNF19A, LRRC37A2, CATSPERE, RIMOC1, NSD3, SLC30A7, LRRC37B, OGT, CPD, NCOR1, PTPN21, LPP, DGKE, GNAQ, LNPEP
